DG(22:1n9/0:0/20:3n6)
Homo sapiens, Harmonizome dataset HMDB Metabolites of Enzymes

Link: http://www.hmdb.ca/metabolites/HMDB56256
Set type: metabolite
Association: protein-metabolite associations by manual literature curation
Measurement: association by literature curation

Genes (108):
- AGK (acylglycerol kinase)
- AKAP13 (A-kinase anchoring protein 13)
- ARAF (A-Raf proto-oncogene, serine/threonine kinase)
- ARHGAP29 (Rho GTPase activating protein 29)
- ARHGAP45 (Rho GTPase activating protein 45)
- ARHGEF2 (Rho/Rac guanine nucleotide exchange factor 2)
- ARHGEF28 (Rho guanine nucleotide exchange factor 28)
- AWAT1 (acyl-CoA wax alcohol acyltransferase 1)
- AWAT2 (acyl-CoA wax alcohol acyltransferase 2)
- BRAF (B-Raf proto-oncogene, serine/threonine kinase)
- CDC42BPA (CDC42 binding protein kinase alpha)
- CDC42BPB (CDC42 binding protein kinase beta)
- CDC42BPG (CDC42 binding protein kinase gamma)
- CDIPT (CDP-diacylglycerol--inositol 3-phosphatidyltransferase)
- CDS1 (CDP-diacylglycerol synthase 1)
- CDS2 (CDP-diacylglycerol synthase 2)
- CEL (carboxyl ester lipase)
- CHPT1 (choline phosphotransferase 1)
- CIT (citron rho-interacting serine/threonine kinase)
- DAGLA (diacylglycerol lipase alpha)
- DAGLB (diacylglycerol lipase beta)
- DEF8 (differentially expressed in FDCP 8 homolog)
- DGAT1 (diacylglycerol O-acyltransferase 1)
- DGAT2 (diacylglycerol O-acyltransferase 2)
- DGAT2L6 (diacylglycerol O-acyltransferase 2 like 6)
- DGKA (diacylglycerol kinase alpha)
- DGKB (diacylglycerol kinase beta)
- DGKD (diacylglycerol kinase delta)
- DGKE (diacylglycerol kinase epsilon)
- DGKG (diacylglycerol kinase gamma)
- DGKH (diacylglycerol kinase eta)
- DGKI (diacylglycerol kinase iota)
- DGKK (diacylglycerol kinase kappa)
- DGKQ (diacylglycerol kinase theta)
- GAL3ST1 (galactose-3-O-sulfotransferase 1)
- GMIP (GEM interacting protein)
- KSR1 (kinase suppressor of ras 1)
- KSR2 (kinase suppressor of ras 2)
- LIPC (lipase C, hepatic type)
- LIPE (lipase E, hormone sensitive type)
- LIPF (lipase F, gastric type)
- LIPG (lipase G, endothelial type)
- LPL (lipoprotein lipase)
- MOGAT1 (monoacylglycerol O-acyltransferase 1)
- MOGAT2 (monoacylglycerol O-acyltransferase 2)
- MOGAT3 (monoacylglycerol O-acyltransferase 3)
- MYO9B (myosin IXB)
- PCYT1A (phosphate cytidylyltransferase 1A, choline)
- PGS1 (phosphatidylglycerophosphate synthase 1)
- PITPNM1 (phosphatidylinositol transfer protein membrane associated 1)
- PLCB1 (phospholipase C beta 1)
- PLCB2 (phospholipase C beta 2)
- PLCB3 (phospholipase C beta 3)
- PLCB4 (phospholipase C beta 4)
- PLCD1 (phospholipase C delta 1)
- PLCD3 (phospholipase C delta 3)
- PLCD4 (phospholipase C delta 4)
- PLCE1 (phospholipase C epsilon 1)
- PLCG1 (phospholipase C gamma 1)
- PLCG2 (phospholipase C gamma 2)
- PLCH1 (phospholipase C eta 1)
- PLCH2 (phospholipase C eta 2)
- PLCZ1 (phospholipase C zeta 1)
- PLEKHM1 (pleckstrin homology and RUN domain containing M1)
- PLEKHM3 (pleckstrin homology domain containing M3)
- PLPP1 (phospholipid phosphatase 1)
- PLPP2 (phospholipid phosphatase 2)
- PLPP3 (phospholipid phosphatase 3)
- PNLIP (pancreatic lipase)
- PNLIPRP1 (pancreatic lipase related protein 1)
- PNLIPRP2 (pancreatic lipase related protein 2 (gene/pseudogene))
- PNLIPRP3 (pancreatic lipase related protein 3)
- PNPLA2 (patatin like domain 2, triacylglycerol lipase)
- PNPLA3 (patatin like domain 3, 1-acylglycerol-3-phosphate O-acyltransferase)
- PNPLA4 (patatin like domain 4, phospholipase and triacylglycerol lipase)
- PRKCA (protein kinase C alpha)
- PRKCB (protein kinase C beta)
- PRKCD (protein kinase C delta)
- PRKCE (protein kinase C epsilon)
- PRKCG (protein kinase C gamma)
- PRKCH (protein kinase C eta)
- PRKCI (protein kinase C iota)
- PRKCQ (protein kinase C theta)
- PRKCZ (protein kinase C zeta)
- PRKD1 (protein kinase D1)
- PRKD2 (protein kinase D2)
- PRKD3 (protein kinase D3)
- RAF1 (Raf-1 proto-oncogene, serine/threonine kinase)
- RAPGEF2 (Rap guanine nucleotide exchange factor 2)
- RASGRP1 (RAS guanyl releasing protein 1)
- RASGRP2 (RAS guanyl releasing protein 2)
- RASGRP4 (RAS guanyl releasing protein 4)
- RASSF1 (Ras association domain family member 1)
- ROCK1 (Rho associated coiled-coil containing protein kinase 1)
- ROCK2 (Rho associated coiled-coil containing protein kinase 2)
- SGMS1 (sphingomyelin synthase 1)
- SGMS2 (sphingomyelin synthase 2)
- SLC27A1 (solute carrier family 27 member 1)
- STAC3 (SH3 and cysteine rich domain 3)
- TNS2 (tensin 2)
- TRPC3 (transient receptor potential cation channel subfamily C member 3)
- TRPC6 (transient receptor potential cation channel subfamily C member 6)
- TRPC7 (transient receptor potential cation channel subfamily C member 7)
- UNC13A (unc-13 homolog A)
- UNC13B (unc-13 homolog B)
- UNC13C (unc-13 homolog C)
- VAV2 (vav guanine nucleotide exchange factor 2)
- VAV3 (vav guanine nucleotide exchange factor 3)
